Rheaume et al.Nat Commun.13, Retina
Mus musculus, CellMarker 2.0

Cell Ontology: CL:0000740
Papers: Single cell transcriptome profiling of retinal ganglion cells identifies cellular subtypes. Nature communications 2018 (PMID 30018341)
Tissue: Retina
Condition: normal

Marker genes (3):
- Misp (mitotic spindle positioning): single-cell sequencing (PMID 30018341)
- Col12a1 (collagen, type XII, alpha 1): single-cell sequencing (PMID 30018341)
- Amigo2 (adhesion molecule with Ig like domain 2): single-cell sequencing (PMID 30018341)
